EN2 (engrailed homeobox 2)
Homo sapiens, ChEA3, ARCHS4 co-expression library

Content: the 300 genes whose expression follows the factor's most closely across public RNA-seq samples

Co-expressed genes (300):
CNPY1, NANOGNBP2, POU3F2, GBX2, HSP90AA1, EN1, PBX1, FOXA2, BASP1, POU3F3, POU3F4, EBF3, SOX2, MARCKSL1, SEMA5B, AUTS2, FZD3, TUBB2B, TUBA1A, H3-3A, NPAS3, DCLK2, VANGL2, STMN1, H4C3,
DPYSL5, HES1, PTN, PCDH8, ZNF536, ZIC1, FGFBP3, CACNG7, TMEFF1, GTF2IP1, PEG10, QKI, GAP43, SOX21, STMN2, SOX1, EPHB2, ARMC10, NHLH2, ID4, TMSB15A, NREP, SERTAD4, LMX1A, IRX1,
RPL9, ELAVL4, NOVA1, TUBA1C, MTATP8P2, TMSB10, TSPAN11, FABP7, BRSK2, ELAVL2, ELAVL3, CDH2, DTX4, BTBD9, NKX6-1, RUFY3, HERC2P5, CNTFR, KIAA0408, HERC2P8, KIF1B, CSNK1E, NCAM1, MAP6, TRIB2,
ST8SIA2, ZNF618, SBK1, STOX2, MSANTD3-TMEFF1, RPL38, ZBTB20, GRIA1, ZNF503, DDC, MN1, CADM4, SEPTIN3, NES, GPM6A, FRMD4A, SCN3A, SPC25, FOXP2, DACH1, TAGLN3, DPYSL4, IL17RD, HEY1, RND2,
CRB2, NCALD, HES4, SOX12, PCGF2, TMSB15B, NKAIN1, MIDN, DCLK1, SUMO2, VN1R9P, DRAXIN, POU4F1, PTPRD, CHRNA7, MEX3A, PTCH1, GPC2, PSPN, NSG2, AFDN, BOC, RPL36A, RPL6, NOVA2,
RPL37A, LMX1B, SOX9, TMEM200C, PHF21B, FOXB1, TRIM67, ABI2, HOXD13, CELF4, TOX3, RGMB, RPS6KA5, MT-ATP8, ADGRL3, IGDCC3, MAP2, CXXC4, JUN, CHCHD3, ZNF428, HNRNPA0, RGMA, OR4C7P, NLGN2,
ANKRD13B, DHFR, NR2F1, NETO2, TMEM178B, ZNF445, XKR4, SSBP3, PCDHGB6, RNFT2, ZBTB8A, FAM110D, ORC6, DZIP1, RCN2, MYEF2, ARK2C, CTNND2, SENP7, STMN4, OR7E94P, KPNA5, YWHAE, CBX1, HES5,
RFX4, SHISA6, MEX3D, SCHIP1, CCDC184, PAX3, NDUFV3, CRMP1, CENPV, GPR161, KIF5C, KLHL1, CCT6B, TCAF1, DISP2, CDK5R1, DENND2A, SLC28A2, GPR173, FAT3, TCEAL7, CSRP2, DMRTA2, NTM, RPAIN,
ARHGAP21, ZNF423, SMARCA4, GSK3B, TUBAP2, NTN1, DPYSL3, GNG3, FIGN, TMEFF2, ZNF703, GEMIN6, BNIP3P37, ANXA11, U2AF1, SLC51A, SLC35E3, PTMA, ZC2HC1A, PBX3, NPPC, DDX6, EBF2, HOOK3, LRRN1,
FKRP, WDR1, DCC, LYPD1, KIAA1549, KHDRBS1, HMGCS1, IRX2, TTC3, KIF21A, PAK5, EMC3-AS1, FAM8A6P, SLITRK5, CDH4, CELF5, SMO, RBFOX2, LHX1, TCEAL5, CSRNP3, SDK2, IRX5, CMC2, PRRC2B,
TMEM200B, CHL1, FZD10, BTBD7P1, LLGL1, RPS29, PCDH19, ELFN1, HSP90AA2P, TTYH3, CDON, PRRT2, GNG2, SKIDA1, OPHN1, ELMOD1, CAST, ACVR2B, TBC1D8B, MID1, DYNC1I2, EFS, RCOR2, SRGAP3, THSD7A,
PXDNL, KCNJ6, FAM161A, INSC, NDN, SHH, DPYSL2, ZFHX4, EFNB2, EBF1, TMEM169, CDO1, SOBP, SRCIN1, RSF1, XKR9, MDGA1, TRIM2, PNRC2P1, MAGED4B, MAPT, VIM, GFRA1, RNF182, JPT1
